microRNA set: growth plate cartilage chondrocyte growth (GO:0003430)
Species: Rattus norvegicus
Database: miEAA, GO Annotations indirect mature

microRNAs (1):
rno-miR-101a-3p
